# abnormal interleukin-23 secretion

Organism: Mus musculus (genes given as human orthologs)
Source: Harmonizome dataset MPO Gene-Phenotype Associations
Set type: phenotype
Association: gene-phenotype associations from phenotyping studies of knockout mice
Measurement: association by various assays depending on phenotype

anomaly in the production or release of a heterodimeric cytokine that plays a role in innate and adaptive immune responses; it is produced by dendritic cells, macrophages and a variety of other immune cells (Mammalian Phenotype Ontology, MP_0008689)

Genes (7):
ACKR4, AIRE, CARD9, CLEC6A, FASTK, FCER1G, MUC5B

Link: http://www.informatics.jax.org/searches/Phat.cgi?id=MP:0008689
